Organism: Macaca mulatta
Source: Gene Ontology annotations
Aspect: molecular function
Evidence codes: IEA electronic annotation

Genes annotated directly (1):
- FADS1 (fatty acid desaturase 1): enables, IEA

GO term: acyl-CoA (8-3)-desaturase activity
Catalysis of the reaction: (8Z,11Z,14Z)-eicosatrienoyl-CoA + 2 Fe(II)-[cytochrome b5] + 2 H+ + O2 = (5Z,8Z,11Z,14Z)-eicosatetraenoyl-CoA + 2 Fe(III)-[cytochrome b5] + 2 H2O. Can also use a substrate with 3 double bonds (a (8Z,11Z,14Z,17Z)-eicosatetraenoyl-CoA) and add a fourth double bond (a (5Z,8Z,11Z,14Z,17Z)-eicosapentaenoyl-CoA).
Identifier: GO:0062076
Synonyms: acyl-CoA D5-desaturase activity; acyl-CoA delta(5)-desaturase activity; acyl-CoA delta5-desaturase activity
Parent terms: is a acyl-CoA desaturase activity
